# MSC (musculin)

Organism: Homo sapiens
Source: ChEA3 tissue library, cervix
Content: genes co-expressed with the factor in samples of this tissue

Co-expressed genes (300):
CD80, GBP2, ZNF350, ACOD1, CASP5, CYRIA, N4BP2L1, GBP1, RPS27P29, AC002075.4, UGT2B15, MUCL1, TLR4, GLIPR2, HLA-DOA, WFDC8, RPS3AP39, SERPINB9, TRIM22, GBP3, SATB1, CMTM7, TNF, LPXN, CCR7,
GPR84, DOCK2, RP4-756H11.5, ZNF277, PSTPIP2, TNFAIP8, SUSD1, MS4A7, WASHC3, IL1B, KCNE1, TRGC1, P2RX4, MS4A4A, FLT3, RNASE6, ARLN, MMP19, BTNL9, EREG, CPB1, IRF8, LILRA3, GTF2H5, CTSLP2,
RPS23P7, KMT2E, STAP1, RP11-359H3.1, IDO1, RP11-271C24.3, CLEC6A, TMEM119, CLEC4D, NOD2, RP11-10D7.5, RRAGD, GBP5, PTX3, TRAF1, LILRA1, FCGRT, ARHGEF6, CCL4, CHURC1-FNTB, DAPP1, USP29, SH3BGRL, CCL3, RP11-30K9.1,
CHI3L2, RALYL, AC006386.1, AC012005.1, LY86, GPR132, GPR183, FCGR2B, SLC30A4, RPL34P26, CLIC2, TMEM60, DNAJC15, RP11-112N23.1, AOAH, SLAMF1, HLA-DPB1, CTD-2061E19.1, IL23A, RP11-407P2.1, AHDC1, CCRL2, RPL12P15, MRC1, TNFAIP6,
STAT4, AC093142.2, PDE6H, KMO, RHOH, BST1, IGHVII-28-2, BCL2A1, CD93, SLAMF7, AC092155.1, PARP11, RP11-477G18.1, HLA-DMA, HLA-DRB1, EIF1B, HLA-DRA, RCBTB2, HAVCR2, VMA22, CD4, IL1RN, CCL4L2, LECT2, HNMT,
G0S2, RPL6P7, CAMK2B, CCL3L3, CPQ, MTCO1P22, ANKRD22, PIK3R5, CD300E, SELENOK, TASL, LIPN, CLEC4E, RP11-179A10.2, RIPK3, ERO1B, GNGT2, GIMAP4, TLR8, CD300LF, SINHCAFP3, BTN2A2, PLAC8, AL513523.1, AL513523.2,
AC073055.2, FAM114A2, CTD-2090I13.3, CXCL9, Z97634.3, EPSTI1, PNPLA8, IL2RA, PDE4B, MS4A14, RGS1, ARHGAP25, MTHFS, CTB-63M22.1, CMTM6, FPR3, RPL35P1, ATP6V1B2, CD48, TLR1, ZEB2, PLA2G2C, MPHOSPH6, MAFF, TMSB4Y,
RSU1, GTF2B, AC006461.2, MAP3K8, AC090498.1, TNIP3, SAMSN1, CCL23, RPL23AP3, ADAM28, PCDHA5, NFKB1, CALCRL, SNX10, CFP, ABI3, TANK, SLC9A4, IL10RA, ATP10A, CCL20, UBE2L6, AQP9, ADAMDEC1, QPCT,
RPL24P4, CCR5, RP11-466F5.3, CYLD, CD86, NEUROD2, NUB1, LPAR4, AC069542.1, CARD16, TLE4, RUNX3, DNAJC18, TREM1, GLTP, FMO3, SCP2, TMEM106A, TMSB4XP4, F5, STX12, IL7R, MTCO1P40, IQGAP2, CHI3L1,
NKAPL, SIGLEC15, ADA2, TNFRSF1B, NEDD4L, SAMD9L, CHST7, PMCHL1, GAS7, ATP5F1EP2, AC025750.7, RP11-706O15.8, PLAAT4, CH17-8C20.5, TRIM13, CD69, PIK3AP1, PLAUR, LIMS1, RP11-95M15.2, PSMG2, HBEGF, FCGR3A, TOM1, IFNAR1,
MMP9, C1orf162, AF165138.7, PECAM1, RP11-49K24.6, RAB8B, RIPK2, RP11-428G5.7, RP11-1046B16.1, COMMD10, AC091633.2, CKLF-CMTM1, GLUL, ZNF630, AC090602.2, APOBEC3A, KBTBD8, TMSB4X, PRKCB, DPH3, RP11-617J18.1, SDS, MR1, DNASE1L3, FNIP2,
LY96, PELI1, SUCNR1, LYZ, RPS18P13, CADM1, DSE, ARHGAP31, RP11-731J8.1, CMTM3, PLXNC1, CCDC149, RPL21P126, RP11-809N15.3, TFEC, TP53BP2, CCNI2, HLA-DRB3, TXLNB, ARFGAP3, BMPR1B, RPL36A-HNRNPH2, TCEAL8, BIRC3, NLRP3
